Organism: Homo sapiens
Source: miEAA, miRTarBase mature

microRNAs (9):
hsa-miR-1272, hsa-miR-155-5p, hsa-miR-20a-5p, hsa-miR-3682-3p, hsa-miR-4480, hsa-miR-497-5p, hsa-miR-5680, hsa-miR-5683, hsa-miR-889-3p

microRNA set: TCEA1
